Organism: Xenopus laevis
Source: Gene Ontology annotations
Aspect: molecular function
Evidence codes: IEA electronic annotation

Genes annotated directly (2):
- ext1.L (exostosin glycosyltransferase 1 L homeolog): enables, IEA
- ext1.S (exostosin glycosyltransferase 1 S homeolog): enables, IEA

GO term: N-acetylglucosaminyl-proteoglycan 4-beta-glucuronosyltransferase activity
Catalysis of the reaction: 3-O-{alpha-D-GlcNAc-[(1->4)-beta-D-GlcA-(1->4)-alpha-D-GlcNAc](n)-(1->4)-beta-D-GlcA-(1->3)-beta-D-Gal-(1->3)-beta-D-Gal-(1->4)-beta-D-Xyl}-L-seryl-[protein] + UDP-alpha-D-glucuronate = 3-O-{[(1->4)-beta-D-GlcA-(1->4)-alpha-D-GlcNAc](n+1)-(1->4)-beta-D-GlcA-(1->3)-beta-D-Gal-(1->3)-beta-D-Gal-(1->4)-beta-D-Xyl}-L-seryl-[protein] + H+ + UDP.
Identifier: GO:0050509
Synonyms: N-acetylglucosaminyl-proteoglycan 4-b-glucuronosyltransferase activity
Parent terms: is a glucuronosyltransferase activity
